# L-Tryptophan

Organism: Homo sapiens
Source: Harmonizome dataset HMDB Metabolites of Enzymes
Set type: metabolite
Association: protein-metabolite associations by manual literature curation
Measurement: association by literature curation

The L-enantiomer of tryptophan. (Chemical Entities of Biological Interest Ontology, CHEBI_16828)

Genes (11):
DDC, IDO1, IDO2, IL4I1, SLC16A10, SLC16A2, TDO2, TPH1, TPH2, WARS1, WARS2

Link: http://www.hmdb.ca/metabolites/HMDB00929
